Organism: Homo sapiens
Source: Gene Ontology annotations
Aspect: molecular function
Evidence codes: IBA biological aspect of ancestor; IDA direct assay; IEA electronic annotation; IMP mutant phenotype; TAS traceable author statement

Genes annotated directly (2):
- ROCK1 (Rho associated coiled-coil containing protein kinase 1): enables, IDA (has input PFN1) PMID:18573880; IBA; IEA
- ROCK2 (Rho associated coiled-coil containing protein kinase 2): enables, IMP PMID:24065547; TAS PMID:28679962; IBA; IEA

GO term: Rho-dependent protein serine/threonine kinase activity
Rho GTPase-dependent catalysis of the reaction: ATP + a protein = ADP + a phosphoprotein.
Identifier: GO:0072518
Synonyms: Rho-associated protein kinase activity; ROCK kinase activity
Parent terms: is a protein serine/threonine kinase activity
